# cytidine deaminase activity

Organism: Homo sapiens
Source: Harmonizome dataset GO Molecular Function Annotations 2023
Set type: molecular function
Association: gene-molecular function associations from curated gene annotations
Measurement: association by literature curation

Catalysis of the reaction: cytidine + H2O = uridine + NH3. (Gene Ontology, GO_0004126)

Genes (12):
AICDA, APOBEC1, APOBEC2, APOBEC3A, APOBEC3B, APOBEC3C, APOBEC3D, APOBEC3F, APOBEC3G, APOBEC3H, CDA, CDADC1

Link: http://amigo.geneontology.org/amigo/term/GO:0004126
